Organism: Homo sapiens
Source: Enrichr library Rare Diseases AutoRIF Gene Lists
Set type: genes associated with a disease
Resource: https://amp.pharm.mssm.edu/geneshot/

Genes (51):
MAPRE1 CA1 PFN1 POMT1 HIC1 CRK CDK5 LAMC3 PAFAH1B1 LAMB2 PTER MNT MECP2 NFASC DCX PAFAH1B2 EMX2 YWHAE SRPX2 BHLHA9 BICD2 LAMC1 COIL DLX2 TUBA1A
PAFAH1B3 NUDC TRARG1 TSC1 NDEL1 DAG1 RELN FKRP POMGNT1 MAK FKTN PAX7 ARFGEF2 RHO RTTN ARMC8 TSC2 POLA1 TAT ARX MBP LMNB1 FLNA POMT2 NDE1
B3GALNT2

Gene set: Lissencephaly isolated
